Set: GOMF_FATTY_ALDEHYDE_DEHYDROGENASE_NADPLUS_ACTIVITY
Species: Mus musculus
Database: MSigDB 2026.2.Mm, GO molecular function
Description: fatty aldehyde dehydrogenase (NAD+) activity
Exact source: GO:0102673

Members (12):
Adh4, Adh5, Aldh1a1, Aldh1b1, Aldh2, Aldh3a1, Aldh3a2, Aldh3b1, Aldh3b2, Aldh3b3, Aldh7a1, Aldh9a1
